Alfuzosin Hydrochloride
Homo sapiens, DSigDB

Evidence: approved drug, PubChem bioassay activity

Targets (4):
- ADRA1A (adrenoceptor alpha 1A)
- ADRA1B (adrenoceptor alpha 1B)
- ADRA1D (adrenoceptor alpha 1D)
- NFE2L2 (NFE2 like bZIP transcription factor 2): Ratio Potency (uM) 19.5689 uM; Potency 23.7083 uM
